Gene group: Peptidase family c2 (C2)
Species: Drosophila melanogaster
Database: FlyBase gene groups
Identifier: FBgg0001512
Child terms with annotated genes: Calpains (CALP) (3); Calpain non-peptidase homologs (CALP-NPH) (1)

Calpains (CALP) (3):
- CalpA (Calpain-A)
- CalpB (Calpain-B)
- sol (small optic lobes)

Calpain non-peptidase homologs (CALP-NPH) (1):
CalpC
